Organism: Dictyostelium discoideum
Source: Gene Ontology annotations
Aspect: cellular component
Evidence codes: IBA biological aspect of ancestor; IEA electronic annotation

Genes annotated directly (1):
- DDB_G0281045 (paired amphipathic helix containing protein): part of, IEA

Genes annotated directly: part of, IBA (4):
DDB_G0277341 DDB_G0282385 DDB_G0284289 DDB_G0286805

GO term: Sin3-type complex
Any of a number of evolutionarily conserved histone deacetylase complexes (HDACs) containing a core consisting of a paired amphipathic helix motif protein (e.g. Sin3p in S. cerevisiae, Pst1 in S. pombe or Sin3A in mammals) at least one class I histone deacetylase (e.g. Rpd3p in S. cerevisiae, Clr6 in S. pombe, or HDAC1 and HDAC2 in mammals), and at least one WD40 repeat protein (e.g. Ume1p in S. cerevisiae, Prw1 in S. pombe, or RbAp46 and RbAp48 in mammals). These complexes also contain a variable number of other proteins that direct histone binding, DNA binding, or add other functionality to the complex.
Identifier: GO:0070822
Parent terms: is a histone deacetylase complex; part of nuclear chromosome; part of chromatin
